Gene list: H2BK20ac_H1
Species: Homo sapiens
Database: Harmonizome dataset Roadmap Epigenomics Histone Modification Site Profiles
Set type: histone modification site profile
Association: gene-histone modification site profile associations by modification of histone near gene in cell or tissue
Measurement: histone DNA-binding by ChIP-seq

Genes (956):
PRDM1, ITGAV, RNF113B, PIP5KL1, FHOD1, TRAPPC3, NKAIN1, CHRNG, BEND6, MYORG, UBAP2, PRDM12, CMTM2, GALNT9, DAAM2, TAPBPL, MAGI1, PGF, ZNF697, CACNB1, ELN, RNF39, PTP4A1, BRSK1, DCANP1,
MIR9-3, CMC1, BAIAP3, MYO7A, PTK7, RPUSD3, SLC34A2, EDDM3B, KIF26B, SH3RF2, SUPT7L, TCF7L2, XRCC1, LOC284865, TSEN15, RNF5P1, ATP13A2, TNFRSF11A, ST8SIA3, ZNF747, NEFM, FXYD6-FXYD2, FCER2, KPTN, VGLL3,
MAF, GSX2, SNX30, CFAP90, LLGL1, RHBDF1, POLD4, RETREG1, GPR27, HR, KRTAP5-2, COL20A1, TSPAN16, SPRY2, LIPG, APOA2, OPCML, MDFIC, PCDH8, COL14A1, MUS81, DNAJC7, CDK5RAP3, PTGES, MIR135B,
DEDD2, CHCHD6, TRIM45, ATCAY, NAT14, CRY1, SPRR2G, CDH11, HSPA4L, PC, ADRB2, PXN, ARMH1, PLEKHO2, LSR, S100PBP, MIR148A, ANTXR2, GPR149, PLA2R1, LPP, RBL1, OSBPL10, CD3G, ZNF205,
IRX3, DPYSL3, SLC35E4, EBF2, XKR8, CLDN9, PHLDA2, CCR4, RAB4B-EGLN2, PHOX2B, GFAP, UBE2S, CA6, ZBTB8A, PCP4, ISLR, GABRA5, MLKL, ADCY6, LRRC20, MUC17, UST, FMOD, CACNB3, TAGLN3,
RAB4B, IL20RA, CD58, MT1IP, FAIM, LPAR5, MIR184, APBA1, CDCP2, CD320, SULT4A1, PCDHAC2, CDH17, MIR4770, PDGFRB, RALYL, CBX2, EPDR1, ICAM3, SERPINB3, ZNF793, CNPY3, ZFP36, C10orf105, KCTD6,
OSBPL3, LINC00200, ERGIC1, BSG, PCBP1-AS1, LGI3, TLCD1, NEAT1, CDK3, CYFIP2, LOC100507351, MUCL3, SRL, MECOM, C1orf54, HEXIM1, WFDC9, DBH, DLX1, DEF6, KRTAP10-4, EPB41L4A-AS1, PICALM, SLC37A1, GXYLT1,
LIN28B, PRKCI, RPRD2, RNF149, TMCC2, ADGRL2, SORBS3, PPP3CA, CDA, TRPV4, MIR4697, HERPUD1, TJP2, HMGCS1, TBC1D17, EXOC7, SALL2, ZNF195, MOXD2P, BDNF, ACSBG1, SV2C, THBS3, RPRD1B, MSI2,
NIT2, ESRRA, TNFSF9, CLCN2, FANCI, CHST3, H2BC3, HTATIP2, MTMR11, FSBP, SLC29A1, PPBPP2, KRTAP5-9, FAM177B, MT1A, NPC1L1, NANP, NUP210, OGA, AMOTL1, CD44, DENND1A, LOC100130298, SIAH2, GXYLT2,
PIWIL3, CRYL1, S100A2, TEX26, RASSF1, CST9, LAMB2, PRRT1, SPATA31G1, PLXND1, GLS2, STAT5B, CNTN2, VANGL1, NEFH, FETUB, CD209, SOD3, ACTA1, SCARB2, UNC45B, S1PR3, MYL4, TTI1, SLC16A8,
ABCA1, ARHGAP18, CLRN1-AS1, CMBL, MMAB, MRPL14, TAFA3, FAM20A, EWSAT1, GSDMD, DSTNP2, DBIL5P2, B3GNT3, APOC1P1, CSNK1A1L, SIT1, ZNF101, NFKBIZ, MIF, SLC7A7, SCNN1A, CNNM4, PAFAH2, ZIK1, NRXN2,
TEX38, LRRK1, MPZ, MIR194-2, ABI3, MIR192, MMRN2, BEST2, TEKTL1, TLCD3B, GPRC5C, KCNE4, PCDH1, LOC100128176, SNORD116-8, DAPK2, HS3ST3B1, PAMR1, MAP3K14, PCDH17, TRIM59, ZG16, IL17REL, ASCL2, ESRRG,
PRDM6, KCNC4, MIR4744, PRSS50, DCAF4L1, STAMBPL1, RFFL, LOC100130899, MARK1, RAB27B, KIAA0930, WDR49, TRIB2, CD72, MST1R, ZNF672, EVC2, GEMIN7, CHRNA4, PEG10, DOC2B, SYDE1, MIR1260A, RNF175, PTGFRN,
TRAF3, SET, LOC728175, BCL6B, TMEM82, MEGF11, DGKE, BASP1-AS1, SEPTIN9, SYMPK, CCDC78, GRIP2, MVK, RNF169, JAKMIP2, ALCAM, DNAI2, DEPP1, RNF182, MBNL1, CAPRIN2, MIR614, MIR124-3, TRIM56, LRRC34,
PELI2, ADAMTSL1, MAST3, LOC100287036, TTLL10, IPO13, LINC00574, PDGFRA, BIN3, LGALS12, LOC284294, SPIB, PAH, PLAC9, CDH22, CCM2L, RBMS3, ANXA6, TMEM40, ASIC1, AHDC1, CARMIL1, MRPL11, CST2, AKT1S1,
ATP6V1B1, SH3TC2, MIR4684, MIR124-1, HELZ2, CNMD, GIMAP4, NRL, HEY2, ZNF106, MRGPRF, SLC43A3, CD300LB, TMEM37, FXYD6, MIR653, ESYT3, SMIM20, CKM, MIR4696, DPAGT1, SMTNL2, CDHR2, PRRX1, IER3,
TJAP1, MIR4687, TK2, MIR517C, CDC27, MYL2, C1S, RBBP8NL, TBCA, CLDN11, ZNF787, BCR, TSNAX, HCST, TMEM63B, MIR22HG, CELA2A, GALT, MATN3, ANKMY2, RAB11FIP4, PEX16, PRKCE, GNGT2, IGSF9,
YWHAH, PSRC1, FBP1, JPH4, NTRK3, FHIP1A, THBS2, DOC2GP, ARHGAP31, RBM4B, TPD52, FOXI2, CCN1, MADD, CAPN13, IMPA2, SH2B3, SBK1, CHRM4, PRDM5, FKBP10, IQSEC1, GFER, HMGN4, H1-9P,
TRAK1, RIMBP2, DENND1B, SRA1, CSDC2, PIM1, SIK3, KLF6, AMPD2, USH1C, ABCB4, PITX2, COL16A1, CXCL17, PRRT2, LPL, PTGES2, PRIMA1, BMP4, SYT12, RGS9, KMT2E, CHCT1, MIR4540, IFI30,
FGF4, PRLR, FAM47E, KCNA1, SNORD35B, RNF144A, ADRA1A, FAM171A1, TAGLN, TMPRSS2, EN1, SLC10A1, AGPAT1, PAQR9, ARHGAP45, FECH, AK5, DHCR24, MIR3925, TMEM61, GNAI1, ENG, LMO3, ADORA2B, PPP1R16A,
MTFP1, DCUN1D1, CIAO2A, PLA2G4F, C22orf31, F2RL1, NIBAN1, KCNS3, ADAM19, NPAS1, VENTX, U2AF1L4, SIRAL2, MYADM, CD109, EFNA3, MIR1468, FABP3, DRAM1, ART3, C1QTNF2, KCNN4, MEPE, NPM2, ITGB8,
PTAFR, FAM149A, SLC22A2, KRTAP10-3, PIF1, MAN2B2, NDRG2, PRKCG, ME1, AHSA2P, MFAP2, RNF126P1, CLRN1, PAPLN, LOC729739, NHERF2, S100A1, SEC14L2, EFNA1, TMEM253, AGPAT2, TMBIM1, DPPA2, LRRN1, CASP12,
IKZF4, MARVELD1, HTR3A, RAB31, SYT2, GPM6B, ZBED3, MIR211, LPIN1, PARP16, SCRN1, S100B, KRT19P2, PPP1R9B, CLEC6A, MIR548F3, H2BC6, LSAMP, ATP2B4, PSMB5, TRDMT1, RIPOR2, SLC29A2, MIR4638, TNRC6A,
LINC00482, ADCY4, PCDH7, ZNF292, TNFRSF9, LOC100129620, TEF, C2CD2L, PRR15, TCN2, ARMH4, ADAMTS4, LMTK3, LMO2, DLX5, TMEM63C, ZBTB34, STAR, MSC, NCKAP5L, TMEM26, C1R, SHTN1, UBE2E2, FAM193B,
DES, MIR3907, ABHD8, PES1, ATG16L2, GOLIM4, NECAB1, ZNF114, CXCL2, DIXDC1, SH3GL3, FOXA2, ZFR2, DOK6, NKX2-5, KSR2, WDR81, ARHGEF9, DGLUCY, ITGB5, APOM, FA2H, GAS2L2, PCDHGC4, ZNF563,
SULT1C2, PROZ, GPX7, ACSF2, GPR161, RFPL2, CAVIN2, SMO, SHISA6, COL24A1, GGT5, BST2, ADSS2, ZNF613, RPL7L1, TMT1B, HOMER3, SOX5, PPP3CA-DT, DACT1, YEATS2, KLK5, MED12L, GIPC2, GRIN2A,
HAP1, MIR595, CALM3, PSENEN, NRDC, GIT1, CCDC6, CTSF, GPR39, ARL4D, NSFL1C, AMPD3, TIMP4, TGFA, TRIM71, TGFB1, SLC16A5, APOBEC3C, NRP1, AK1, LAMC1, C16orf82, GNG3, NFASC, PRTFDC1,
NDUFS2, FADD, LHX1, STRN, POU2F2, LOC100126784, OR10S1, TFF3, ZDHHC17, SULT2B1, CSPG4, CRYGB, WFDC2, UCP2, VASH1, PRAC1, MC5R, HACD4, FAS-AS1, TFAP2E, MIR4257, PLEKHA6, STBD1, LDHA, PRR18,
UBE2H, CDK5R1, KDM4A, HDDC3, GGT7, PARP8, CAMKK1, NBPF1, GALNT16, LRRC55, CCDC87, CPNE8, TRPM6, LRFN5, ASGR2, LZTS2, USP21, DAB1, GPR4, UNC5C, ZNF580, PLPPR5, SERPINA12, DNAJB5, SLC4A1AP,
GPT, THEM4, TEX19, MFSD6L, FST, MME, MB21D2, BLCAP, MIR4429, GRIA4, OLFML2A, FNDC4, ESRP1, NCAPG2, NKX6-3, MIR4756, RASSF9, MIR1908, CACNA2D1, NMRK2, PRCC, KCNQ4, NDRG4, ISL2, KANK2,
OSR2, LPP-AS2, IL6, CROCC, TCF15, EFCAB10, DKK3, DZIP1L, SSC4D, PLEKHG3, GAL3ST1, MNX1, PNPLA3, SMPDL3A, TNC, PROM1, TMEM92, C18orf63, BAIAP2L1, NAB2, COL15A1, NQO1, LOC100271832, GPR83, MACROH2A2,
MIR346, TMEM190, NEUROG3, ARHGEF7, CFLAR, SLC45A4, MIR4497, ARHGEF40, KLHL6, ST14, CABLES2, NCCRP1, CBY3, CD7, MYL9, LOC100129027, MIR142, KRTAP4-9, TPM4, RPS19BP1, ATXN7L1, MIR492, ZNF69, CD9, PDYN,
CCDC172, PTPN14, LINC00051, NFE2, CDC14B, SLC26A8, HUS1B, PIGV, MPZL2, SCARB1, SMYD2, SHROOM3, OVOL1, CBLN3, CCDC134, PERP, BIN2, MOGAT1, SLC24A3, STAT3, MIR4460, TAL1, FLJ42351, MIR3920, CARMN,
E2F6, OPALIN, CASR, TBKBP1, LYVE1, GMFB, HPX, RPH3AL, KRTAP12-3, ERBB3, SLC43A1, SELENBP1, GIPR, ADH6, LOC100128288, SLC38A1, MIR92B, STK32B, FKBP8, TNFRSF12A, NUP85, PYGL, KCNK6, GPR37, MAT1A,
PTPRG, GSC, CATSPERQ, SLC7A9, TRIM3, IGF2, ADIPOQ, DNM1, ITPR3, ABCC8, HLA-DPB2, CAV2, MC1R, ZNF366, PRLH, SFN, TYMS, MACF1, CGN, LOC100505622, CYBRD1, MAPK12, EGLN3, IKBKE, EFS,
MIR4761, ADAMTS12, CAPN9, FUT9, ZNF579, TMEM229B, SLCO2A1, ABRACL, STPG1, SNCAIP, ANXA4, TSNAX-DISC1, ALX1, HNMT, GSTO1, PIK3AP1, DCC, FOXG1, PALM2AKAP2, CHMP4A, KIF3C, MRAP2, BID, LCK, ALPK3,
SLC44A1, DCHS2, PPARGC1B, LFNG, SLC39A14, PTGIS, CRIM1, CCL2, LOC100505666, NCR1, TRIL, KIRREL3-AS3, NXPH2, CNTLN, KDM2B, DDR2, MIR320B1, CLDN23, HAS2, SMAD3, AVPR2, GRID2, CHST14, FUT2, KLHDC8B,
PDPN, WDR86, ANKDD1A, GIPC1, MAFB, SGCE, ARHGEF4, NINJ1, SLC39A13, ASAH1, ALDH18A1, PLXDC2, PLEKHH3, SFTPD, H4C1, DACH1, C3orf52, NPC1, FLJ33534, HESX1, MIR4289, LOC284080, NKX2-1, LINC00299, C1QTNF4,
LYRM9, CCDC141, KLHL35, TRIM6-TRIM34, FLJ12825, MMP17
